# GO0032369 negative regulation of lipid transport

Organism: Homo sapiens
Source: miEAA, miRWalk GO mature

microRNAs (12):
hsa-miR-215-5p, hsa-miR-192-5p, hsa-miR-32-5p, hsa-miR-7-5p, hsa-miR-613, hsa-miR-30c-5p, hsa-miR-196a-5p, hsa-miR-98-5p, hsa-miR-204-5p, hsa-miR-142-3p, hsa-miR-615-3p, hsa-let-7a-5p
